Organism: Homo sapiens
Source: DisGeNET, all sources
Class: Anatomical Abnormality

Score 0.1 to 0.3 (1):
- COPD (Pulmonary disease, chronic obstructive, severe early-onset)

Score below 0.1, mostly text-mined (11):
LCN1, TSPO, DNAH5, HTR3A, CXCL8, IL10, MPO, ARID3B, HHIP, PPM1K, ORI6

Disease: Hyperdistention
UMLS: C0020449
